ganglionic eminence (part 1 of 4)
Mus musculus, Alliance of Genome Resources curated wild-type expression

Identifier: EMAPA:32665
Parent terms: part of telencephalon
Child terms with annotated genes: caudal ganglionic eminence (165); lateral ganglionic eminence (236); medial ganglionic eminence (268); ganglionic eminence mantle zone (61); ganglionic eminence marginal zone (18); ganglionic eminence subventricular zone (81); ganglionic eminence ventricular zone (102)
Aspect: anatomical structure

Genes expressed here (1714):
- Mettl22: (TS23, RNA in situ) PMID:16602821
- Stau2: (TS23, RNA in situ) PMID:16602821
- Wif1: (TS22, RNA in situ) PMID:20436479; (TS24, RNA in situ) PMID:20436479; 1 more
- Bmx: (TS23, RNA in situ) PMID:16602821
- Ccr6: (TS23, RNA in situ) PMID:16602821
- Serpinh1: (TS23, RNA in situ) PMID:16602821
- Lmo4: (TS23, RNA in situ) PMID:19386638
- Smarca1: (TS23, RNA in situ) PMID:16602821
- Comt: (TS23, RNA in situ) PMID:16602821
- Sema3f: (TS20, RNA in situ) PMID:18434520
- Foxd3: (TS23, RNA in situ) PMID:16602821
- Crkl: (TS23, RNA in situ) PMID:16602821
- Grm3: (TS23, RNA in situ) PMID:16602821
- Foxn1: (TS23, RNA in situ) PMID:16602821
- Or8b39 (olfactory receptor family 8 subfamily B member 39): (TS23, RNA in situ) PMID:16602821
- Avpr1b: (TS23, RNA in situ) PMID:16602821
- Bclaf1: (TS23, RNA in situ) PMID:16602821
- Fzd8: (TS20, RNA in situ) PMID:17582687
- Prps2: (TS23, RNA in situ) PMID:16602821
- Bbs1: (TS23, RNA in situ) PMID:16602821
- Caml: (TS23, RNA in situ) PMID:16602821
- Twist1: (TS23, RNA in situ) PMID:16602821
- Cyp27a1: (TS23, RNA in situ) PMID:16602821
- Ccnd3: (TS23, RNA in situ) PMID:16602821
- Mycn: (TS23, RNA in situ) PMID:16602821
- Ngfr: (TS23, RNA in situ) PMID:16602821
- Mapkbp1: (TS23, RNA in situ) PMID:16602821
- Irx5: (TS22, RNA in situ) PMID:20436479; (TS20, RNA in situ) PMID:20436479; 1 more
- Dbnl: (TS23, RNA in situ) PMID:16602821
- Mbd1: (TS23, RNA in situ) PMID:16602821
- Dgcr8: (TS23, RNA in situ) PMID:16602821
- Limch1: (TS23, RNA in situ) PMID:16602821
- Nbn: (TS20, RNA in situ) PMID:10915761
- Baz2a: (TS23, RNA in situ) PMID:16602821
- Ehf (ets homologous factor): (TS23, RNA in situ) PMID:16602821
- Msi2: (TS23, RNA in situ) PMID:16602821
- Naip5: (TS23, RNA in situ) PMID:16602821
- Csnk2a1: (TS23, RNA in situ) PMID:16602821
- Msmo1: (TS23, RNA in situ) PMID:16602821
- Eya1: (TS20, RNA in situ) PMID:9006082
- Ywhah: (TS23, RNA in situ) PMID:16602821
- Fabp5: (TS23, RNA in situ) PMID:16602821
- Homer1: (TS23, RNA in situ) PMID:16602821
- Flrt2 (fibronectin leucine rich transmembrane protein 2): (TS23, RNA in situ) PMID:21673655; (TS23, RNA in situ) PMID:16602821; 1 more
- Angpt2: (TS23, RNA in situ) PMID:16602821
- Cnr1: (TS23, RNA in situ) PMID:16602821
- Igfbp2: (TS24, RNA in situ) PMID:20436479; (TS22, RNA in situ) PMID:20436479; 2 more
- Fam171b: (TS23, RNA in situ) PMID:16602821
- Ppp1r1b: (TS23, RNA in situ) PMID:16602821
- Pax6: (TS23, RNA in situ) PMID:16602821; (TS20, immunohistochemistry) PMID:16193498
- Lhx5: (TS20, RNA in situ) PMID:9022063; (TS20, RNA in situ) PMID:20436479; 2 more
- Pbx3: (TS21, RNA in situ) PMID:18250082; (TS23, RNA in situ) PMID:18250082
- Sirpa: (TS23, RNA in situ) PMID:16602821
- Id4: (TS20, RNA in situ) PMID:20436479; (TS22, RNA in situ) PMID:8989524; 2 more
- Thap6: (TS23, RNA in situ) PMID:16602821
- Prkar1b: (TS23, RNA in situ) PMID:16602821
- Dusp11: (TS23, RNA in situ) PMID:16602821
- C130051G18Rik: (TS23, RNA in situ) PMID:16602821
- Pitpnm2: (TS23, RNA in situ) PMID:16602821
- Ypel4: (TS22, RNA in situ) PMID:20436479; (TS20, RNA in situ) PMID:20436479; 1 more
- Eno2: (TS23, RNA in situ) PMID:16602821
- Ms4a1 (membrane-spanning 4-domains, subfamily A, member 1): (TS23, RNA in situ) PMID:16602821
- Pcdh19: (TS21, knock-in reporter) PMID:29301106; (TS22, knock-in reporter) PMID:29301106; 1 more
- Serf1: (TS23, RNA in situ) PMID:16602821
- Eno1: (TS23, RNA in situ) PMID:16602821
- Cdk5: (TS23, RNA in situ) PMID:16602821
- Adcy6: (TS23, RNA in situ) PMID:16602821
- Epb41l3: (TS23, RNA in situ) PMID:16602821
- Camk2a: (TS23, RNA in situ) PMID:16602821
- Dlx6: (TS22, RNA in situ) PMID:9247261; (TS20, RNA in situ) PMID:9247261; 1 more
- Camk2d: (TS23, RNA in situ) PMID:16602821
- Neto2: (TS23, RNA in situ) PMID:16602821
- Csnk1g3 (casein kinase 1, gamma 3): (TS23, RNA in situ) PMID:16602821
- Chrm3: (TS23, RNA in situ) PMID:16602821
- Zfp462: (TS20, RNA in situ) PMID:20436479; (TS24, RNA in situ) PMID:20436479; 1 more
- Cdon: (TS23, RNA in situ) PMID:16602821
- Ncoa2: (TS23, RNA in situ) PMID:16602821; (TS23, western) PMID:11675124
- Sall2: (TS23, RNA in situ) PMID:16602821
- Trio: (TS22, western) PMID:30177526
- Zfp57: (TS22, RNA in situ) PMID:42000103
- Cbln2: (TS23, RNA in situ) PMID:16602821
- Pou6f1: (TS23, RNA in situ) PMID:16602821; (TS23, RNA in situ) PMID:19386638
- Chst12: (TS21, RT-PCR) PMID:18079434
- Atp1b1: (TS23, RNA in situ) PMID:16602821
- Dtna: (TS23, RNA in situ) PMID:16602821
- Elk4: (TS23, RNA in situ) PMID:16602821
- Rdh11: (TS24, RNA in situ) PMID:20436479; (TS22, RNA in situ) PMID:20436479; 1 more
- Eps8: (TS23, RNA in situ) PMID:16602821
- Igf1: (TS23, RNA in situ) PMID:16602821
- Srgap2: (TS23, RNA in situ) PMID:16602821
- Atg3: (TS23, RNA in situ) PMID:16602821
- Foxk1: (TS23, RNA in situ) PMID:16602821
- Wfdc2: (TS23, RNA in situ) PMID:16602821
- 4921524J17Rik: (TS22, RNA in situ) PMID:20436479; (TS24, RNA in situ) PMID:20436479; 1 more
- Phf24: (TS23, RNA in situ) PMID:16602821
- Sncg: (TS23, RNA in situ) PMID:16602821
- Etv1: (TS23, RNA in situ) PMID:16602821; (TS20, RNA in situ) PMID:19386638
- Lrp10: (TS23, RNA in situ) PMID:16602821
- Wdr12: (TS23, RNA in situ) PMID:16602821
- Gpr158: (TS23, RNA in situ) PMID:16602821
- Wnt5b: (TS23, RNA in situ) PMID:16602821
- Fer: (TS23, RNA in situ) PMID:16602821
- A2m: (TS23, RNA in situ) PMID:16602821
- Elf3: (TS23, RNA in situ) PMID:16602821
- Crim1 (cysteine rich transmembrane BMP regulator 1): (TS23, RNA in situ) PMID:16602821
- Aldh1a3: (TS24, northern) PMID:10906479; (TS23, RNA in situ) PMID:19386638
- Evx2: (TS23, RNA in situ) PMID:16602821
- Atg7 (autophagy related 7): (TS23, RNA in situ) PMID:16602821
- Selenot: (TS25, RNA in situ) PMID:40939884
- Bcl11b: (TS23, RNA in situ) PMID:16602821
- Epha7: (TS23, RNA in situ) PMID:16602821
- Grin1 (glutamate receptor, ionotropic, NMDA1 (zeta 1)): (TS23, RNA in situ) PMID:16602821
- Ppp2r2d (protein phosphatase 2, regulatory subunit B, delta): (TS23, RNA in situ) PMID:16602821
- Ccl17: (TS23, RNA in situ) PMID:16602821
- Trib1: (TS23, RNA in situ) PMID:16602821
- BC006965: (TS23, RNA in situ) PMID:16602821
- Phip: (TS23, RNA in situ) PMID:16602821
- Fubp1: (TS23, RNA in situ) PMID:16602821
- Ppp4r1 (protein phosphatase 4, regulatory subunit 1): (TS23, RNA in situ) PMID:16602821
- Ppp6c: (TS23, RNA in situ) PMID:16602821
- Dab2: (TS23, RNA in situ) PMID:16602821
- Tfpi: (TS23, RNA in situ) PMID:16602821
- Capg: (TS23, RNA in situ) PMID:16602821
- Atp5f1b: (TS23, RNA in situ) PMID:16602821
- Odc1: (TS23, RNA in situ) PMID:16602821
- Bmp6: (TS23, RNA in situ) PMID:16602821
- Elavl2: (TS23, RNA in situ) PMID:16602821
- Vamp2: (TS23, RNA in situ) PMID:16602821
- Aplp1: (TS23, RNA in situ) PMID:16602821
- Paox: (TS23, RNA in situ) PMID:16602821
- Cdkn1b: (TS23, RNA in situ) PMID:16602821
- Hnrnph3: (TS23, RNA in situ) PMID:16602821
- Cdh4: (TS23, RNA in situ) PMID:16602821
- Sncb: (TS23, RNA in situ) PMID:16602821
- Cx3cl1: (TS23, RNA in situ) PMID:16602821
- Gsc: (TS22, RNA in situ) PMID:20436479; (TS24, RNA in situ) PMID:20436479; 1 more
- Sst: (TS22, RNA in situ) PMID:30635555
- Hyls1 (HYLS1, centriolar and ciliogenesis associated): (TS23, RNA in situ) PMID:15843405
- Tspan5: (TS24, RNA in situ) PMID:11472858; (TS22, RNA in situ) PMID:11472858
- Patz1: (TS25, RT-PCR) PMID:33898458; (TS22, RT-PCR) PMID:33898458
- Hes6: (TS23, RNA in situ) PMID:16602821
- Sema3a: (TS23, RNA in situ) PMID:16602821
- Cst3: (TS23, RNA in situ) PMID:16602821
- Med26: (TS23, RNA in situ) PMID:16602821
- Trim44: (TS23, RNA in situ) PMID:16602821
- Rfxank (regulatory factor X-associated ankyrin-containing protein): (TS23, RNA in situ) PMID:16602821
- Zfp568: (TS23, RNA in situ) PMID:16602821
- Nhlh2: (TS20, RNA in situ) PMID:20436479; (TS22, RNA in situ) PMID:20436479; 2 more
- Msx2: (TS22, RNA in situ) PMID:20436479; (TS24, RNA in situ) PMID:20436479; 1 more
- Mycl: (TS23, RNA in situ) PMID:8657155
- Snap25: (TS23, RNA in situ) PMID:16602821
- Prmt3: (TS23, RNA in situ) PMID:16602821
- Actl6a: (TS23, RNA in situ) PMID:16602821
- Trp53inp1 (transformation related protein 53 inducible nuclear protein 1): (TS20, RNA in situ) PMID:20436479; (TS24, RNA in situ) PMID:20436479; 1 more
- Naa20: (TS22, immunohistochemistry) PMID:22101279
- Ptf1a: (TS23, RNA in situ) PMID:16602821
- Pabir2: (TS23, RNA in situ) PMID:16602821
- Abhd4: (TS23, RNA in situ) PMID:16602821
- Bnip3l: (TS23, RNA in situ) PMID:16602821
- Sox17: (TS23, RNA in situ) PMID:16602821
- Crym: (TS24, RNA in situ) PMID:20436479; (TS22, RNA in situ) PMID:20436479; 2 more
- Tmcc3: (TS20, RNA in situ) PMID:20436479; (TS24, RNA in situ) PMID:20436479; 1 more
- Pold3: (TS23, RNA in situ) PMID:16602821
- Acvrl1: (TS23, RNA in situ) PMID:16602821
- Srgap3: (TS23, RNA in situ) PMID:16602821
- Slc22a17: (TS23, RNA in situ) PMID:16602821
- C130057M05Rik: (TS23, RNA in situ) PMID:16602821
- Hnrnpd: (TS23, RNA in situ) PMID:16602821
- Chn1: (TS23, RNA in situ) PMID:16602821
- Hgf: (TS23, RNA in situ) PMID:16602821
- Diras1: (TS23, RNA in situ) PMID:16602821
- Kcnab3: (TS23, RNA in situ) PMID:16602821
- Ptma: (TS23, RNA in situ) PMID:16602821
- Syp: (TS23, RNA in situ) PMID:16602821
- Zeb1: (TS23, RNA in situ) PMID:16602821
- Numb: (TS23, RNA in situ) PMID:16602821
- Itga3: (TS23, RNA in situ) PMID:16602821
- Defb11: (TS23, RNA in situ) PMID:16602821
- Slc16a6: (TS23, RNA in situ) PMID:16602821
- Amigo1: (TS23, RNA in situ) PMID:16602821
- Evl (Ena-vasodilator stimulated phosphoprotein): (TS23, RNA in situ) PMID:16602821
- Dscam: (TS20, RNA in situ) PMID:12051741; (TS22, RNA in situ) PMID:12051741
- Camk2b: (TS23, RNA in situ) PMID:16602821
- Bmpr1a: (TS23, RNA in situ) PMID:16602821
- Evx1: (TS23, RNA in situ) PMID:16602821
- Ppp2r5c: (TS23, RNA in situ) PMID:16602821
- Ncoa6: (TS23, RNA in situ) PMID:16602821
- Brap: (TS23, RNA in situ) PMID:16602821
- Lhx1: (TS22, RNA in situ) PMID:20436479; (TS20, RNA in situ) PMID:20436479; 4 more
- Nova2: (TS23, RNA in situ) PMID:16602821
- Mir31: (TS22, RNA in situ) PMID:29380422
- Nr3c1 (nuclear receptor subfamily 3, group C, member 1): (TS23, RNA in situ) PMID:16602821
- Hprt1: (TS23, RNA in situ) PMID:16602821
- Postn: (TS21, immunohistochemistry) PMID:18040074; (TS20, immunohistochemistry) PMID:18040074
- Agtr1a (angiotensin II receptor, type 1a): (TS23, RNA in situ) PMID:16602821
- Man1a2: (TS23, RNA in situ) PMID:16602821
- Tmem151a: (TS22, RNA in situ) PMID:20436479; (TS20, RNA in situ) PMID:20436479; 1 more
- Farp1: (TS23, RNA in situ) PMID:16602821
- Zwint: (TS23, RNA in situ) PMID:16602821
- Mkln1: (TS22, RNA in situ) PMID:17049906
- Ebag9: (TS23, RNA in situ) PMID:16602821
- Doc2g: (TS23, RNA in situ) PMID:16602821
- Tsc1: (TS23, RNA in situ) PMID:16602821
- Fabp7: (TS24, immunohistochemistry) PMID:12925587; (TS22, immunohistochemistry) PMID:12925587; 1 more
- Rnd3: (TS23, RNA in situ) PMID:16602821
- Fezf2: (TS20, RNA in situ) PMID:20436479; (TS23, RNA in situ) PMID:16602821; 3 more
- Htr5b: (TS23, RNA in situ) PMID:16602821
- Aplnr: (TS23, RNA in situ) PMID:16602821
- Cbfa2t3: (TS23, RNA in situ) PMID:16602821
- Cdkn2a: (TS23, RNA in situ) PMID:16602821
- Epha1: (TS23, RNA in situ) PMID:16602821
- Nkx6-1: (TS22, RNA in situ) PMID:20436479; (TS24, RNA in situ) PMID:20436479; 2 more
- Chl1: (TS23, RNA in situ) PMID:16602821
- Elmo1 (engulfment and cell motility 1): (TS23, RNA in situ) PMID:16602821
- Nkain3: (TS23, RNA in situ) PMID:16602821
- Nrp1: (TS23, RNA in situ) PMID:16602821
- Foxb1: (TS24, RNA in situ) PMID:20436479; (TS22, RNA in situ) PMID:20436479; 1 more
- Btbd17: (TS23, RNA in situ) PMID:16602821
- Eif3h (eukaryotic translation initiation factor 3, subunit H): (TS23, RNA in situ) PMID:16602821
- Gpm6b: (TS20, RNA in situ) PMID:20436479; (TS22, RNA in situ) PMID:20436479; 1 more
- Bbs7: (TS23, RNA in situ) PMID:16602821
- Adcy2: (TS23, RNA in situ) PMID:16602821
- Aifm2: (TS23, RNA in situ) PMID:16602821
- Btg1: (TS23, RNA in situ) PMID:16602821
- Apod: (TS23, RNA in situ) PMID:16602821
- Pdpn: (TS23, RNA in situ) PMID:16602821
- Npy5r: (TS23, RNA in situ) PMID:16602821
- Nedd8: (TS23, RNA in situ) PMID:16602821
- Ebf3: (TS24, RNA in situ) PMID:20436479; (TS23, RNA in situ) PMID:19386638; 3 more
- Chst11: (TS21, RT-PCR) PMID:18079434
- Unc5cl: (TS23, RNA in situ) PMID:16602821
- Ccl12: (TS23, RNA in situ) PMID:16602821
- Tenm2: (TS22, RNA in situ) PMID:20436479; (TS24, RNA in situ) PMID:20436479; 1 more
- Arl4c: (TS23, RNA in situ) PMID:16602821
- Bbs2: (TS23, RNA in situ) PMID:16602821
- Gpr183 (G protein-coupled receptor 183): (TS23, RNA in situ) PMID:16602821
- Pafah1b3: (TS23, RNA in situ) PMID:16602821; (TS22, RNA in situ) PMID:22522921; 1 more
- Wdr46: (TS23, RNA in situ) PMID:16602821
- Adcyap1: (TS24, RNA in situ) PMID:20436479; (TS20, RNA in situ) PMID:20436479; 1 more
- Dll1: (TS23, RNA in situ) PMID:16602821; (TS22, western) PMID:22445366
- Podxl: (TS24, RNA in situ) PMID:15661640
- 1810015C11Rik: (TS23, RNA in situ) PMID:16602821
- Emx2 (empty spiracles homeobox 2): (TS23, RNA in situ) PMID:19386638; (TS23, RNA in situ) PMID:16602821; 5 more
- Or2y7: (TS23, RNA in situ) PMID:16602821
- Plagl1: (TS23, RNA in situ) PMID:16602821; (TS22, RNA in situ) PMID:20436479; 3 more
- Ephb3: (TS23, RNA in situ) PMID:16602821
- Sall4 (spalt like transcription factor 4): (TS23, RNA in situ) PMID:16602821
- Cflar: (TS23, RNA in situ) PMID:16602821
- Trpv3: (TS23, RNA in situ) PMID:16602821
- Foxp2: (TS22, immunohistochemistry) PMID:12687690; (TS25, RNA in situ) PMID:12687690; 5 more
- Acsbg1: (TS23, RNA in situ) PMID:16602821
- Gabrb2: (TS23, RNA in situ) PMID:16602821
- Atg12: (TS23, RNA in situ) PMID:16602821
- Zfhx2os: (TS21, RNA in situ) PMID:16257534
- Esrrg: (TS21, RNA in situ) PMID:11025225
- Fgf1: (TS23, RNA in situ) PMID:16602821
- Nme2 (NME/NM23 nucleoside diphosphate kinase 2): (TS22, immunohistochemistry) PMID:25261685
- Oasl2: (TS23, RNA in situ) PMID:16602821
- Tceanc2: (TS23, RNA in situ) PMID:16602821
- Wnt1: (TS23, RNA in situ) PMID:16602821
- Cdk5rap2: (TS23, RNA in situ) PMID:16602821
- Cap1: (TS23, RNA in situ) PMID:16602821
- Atic: (TS23, RNA in situ) PMID:16602821
- Prox1: (TS23, RNA in situ) PMID:16602821; (TS22, immunohistochemistry) PMID:17117441; 6 more
- Camk4 (calcium/calmodulin-dependent protein kinase IV): (TS23, RNA in situ) PMID:16602821
- Cnp: (TS21, RNA in situ) PMID:11091082
- Ftsj3: (TS23, RNA in situ) PMID:16602821
- Cpt2: (TS23, RNA in situ) PMID:16602821
- 4930507D05Rik: (TS23, RNA in situ) PMID:16602821
- Fktn: (TS23, RNA in situ) PMID:16602821
- Csnk1e: (TS23, RNA in situ) PMID:16602821
- Spata13: (TS22, RNA in situ) PMID:20436479; (TS24, RNA in situ) PMID:20436479; 1 more
- Cck: (TS23, RNA in situ) PMID:16602821
- Cd247: (TS23, RNA in situ) PMID:16602821
- Manf: (TS22, immunohistochemistry) PMID:18718866; (TS23, RNA in situ) PMID:16602821
- Tsr3: (TS22, RNA in situ) PMID:20436479; (TS20, RNA in situ) PMID:20436479; 1 more
- Atg5: (TS23, RNA in situ) PMID:16602821
- Bcas2: (TS23, RNA in situ) PMID:16602821
- Crb3 (crumbs family member 3): (TS23, RNA in situ) PMID:16602821
- Thnsl1: (TS23, RNA in situ) PMID:16602821
- Nr2f2: (TS22, RNA in situ) PMID:8183930; (TS21, RNA in situ) PMID:15548577; 3 more
- Dgkq: (TS23, RNA in situ) PMID:16602821
- Usp14: (TS23, RNA in situ) PMID:16602821
- Olig2: (TS20, RNA in situ) PMID:23415800; (TS23, RNA in situ) PMID:23415800; 1 more
- Chrm4: (TS23, RNA in situ) PMID:16602821
- Cdh5: (TS23, RNA in situ) PMID:16602821
- Pde7b: (TS23, RNA in situ) PMID:16602821
- Phf21b: (TS22, RNA in situ) PMID:42000103
- Mageh1: (TS24, RNA in situ) PMID:20436479; (TS20, RNA in situ) PMID:20436479; 1 more
- Dnm2: (TS23, RNA in situ) PMID:16602821
- Ptprs: (TS23, RNA in situ) PMID:16602821
- Zeb2: (TS21, RNA in situ) PMID:18250082; (TS23, RNA in situ) PMID:18250082
- Ppih (peptidyl prolyl isomerase H): (TS23, RNA in situ) PMID:16602821
- Tarbp2: (TS21, RNA in situ) PMID:28174252
- Clstn1: (TS23, RNA in situ) PMID:16602821
- Tgfbi: (TS23, RNA in situ) PMID:16602821
- Scpep1: (TS23, RNA in situ) PMID:16602821
- Agtpbp1: (TS23, RNA in situ) PMID:16602821
- Sema3c: (TS23, RNA in situ) PMID:16602821
- Chd7: (TS20, RNA in situ) PMID:16207732; (TS23, RNA in situ) PMID:16602821
- Ckmt1: (TS23, RNA in situ) PMID:16602821
- Ssbp2: (TS22, RNA in situ) PMID:20436479; (TS24, RNA in situ) PMID:20436479; 1 more
- Sema3b: (TS23, RNA in situ) PMID:16602821
- Cacng3: (TS23, RNA in situ) PMID:16602821
- Rtn4r: (TS22, immunohistochemistry) PMID:24449409
- Nkx2-1: (TS24, immunohistochemistry) PMID:22791192; (TS24, immunohistochemistry) PMID:21325508; 6 more
- Rbp1: (TS23, RNA in situ) PMID:16602821
- Ap3d1: (TS23, RNA in situ) PMID:16602821
- Cd200r1: (TS23, RNA in situ) PMID:16602821
- Arl6ip1: (TS23, RNA in situ) PMID:16602821
- Ulk1: (TS23, RNA in situ) PMID:16602821
- Ptch2: (TS23, RNA in situ) PMID:16602821
- Nap1l1: (TS22, RNA in situ) PMID:20436479; (TS24, RNA in situ) PMID:20436479; 1 more
- Fmr1 (fragile X messenger ribonucleoprotein 1): (TS23, RNA in situ) PMID:16602821
- Habp4: (TS23, RNA in situ) PMID:16602821
- Gpr6: (TS23, RNA in situ) PMID:16602821
- Foxa2: (TS23, RNA in situ) PMID:16602821
- Dusp3 (dual specificity phosphatase 3 (vaccinia virus phosphatase VH1-related)): (TS23, RNA in situ) PMID:16602821
- Six3os1: (TS26, RNA in situ) PMID:17084678; (TS22, RNA in situ) PMID:17084678
- Arhgap5 (Rho GTPase activating protein 5): (TS23, RNA in situ) PMID:16602821
- Crk: (TS23, RNA in situ) PMID:16602821
- Crebzf: (TS23, RNA in situ) PMID:16602821
- Lpar1: (TS23, RNA in situ) PMID:16602821
- Capn7: (TS24, RNA in situ) PMID:20436479; (TS20, RNA in situ) PMID:20436479; 1 more
- Naxe (NAD(P)HX epimerase): (TS23, RNA in situ) PMID:16602821
- Skil: (TS23, RNA in situ) PMID:16602821
- Scg2: (TS23, RNA in situ) PMID:16602821
- Fmod: (TS23, RNA in situ) PMID:16602821
- Fkbp2: (TS23, RNA in situ) PMID:16602821
- Icam2: (TS23, RNA in situ) PMID:16602821
- Kif1b: (TS23, RNA in situ) PMID:16602821
- Foxj2: (TS23, RNA in situ) PMID:16602821
- En1: (TS23, RNA in situ) PMID:16602821
- Cdk6: (TS23, RNA in situ) PMID:16602821
- Timeless: (TS23, RNA in situ) PMID:25448545; (TS25, RNA in situ) PMID:25448545
- Mobp: (TS23, RNA in situ) PMID:16602821
- Ap2b1: (TS23, RNA in situ) PMID:16602821
- Slc2a3: (TS23, RNA in situ) PMID:16602821
- Myb: (TS23, RNA in situ) PMID:16602821; (TS22, immunohistochemistry) PMID:26829751
- Eed: (TS23, RNA in situ) PMID:16602821
- Rnf152: (TS22, RNA in situ) PMID:20436479; (TS24, RNA in situ) PMID:20436479; 1 more
- Cd5l: (TS23, RNA in situ) PMID:16602821
- Atf7: (TS23, RNA in situ) PMID:16602821
- Vat1l: (TS23, RNA in situ) PMID:16602821
- Elavl1: (TS23, RNA in situ) PMID:16602821
- Calb2: (TS23, RNA in situ) PMID:16602821
- Epyc: (TS23, RNA in situ) PMID:16602821
- Eif3c: (TS23, RNA in situ) PMID:16602821
- Eif2b5: (TS23, RNA in situ) PMID:16602821
- Sema4b: (TS23, RNA in situ) PMID:16602821
- Erdr1x: (TS23, RNA in situ) PMID:16602821
- Grk3: (TS23, RNA in situ) PMID:16602821
- Pygb: (TS23, RNA in situ) PMID:16602821
- Arg1: (TS23, RNA in situ) PMID:16602821
- Tsc2: (TS23, RNA in situ) PMID:16602821
- Lhx2: (TS21, RNA in situ) PMID:9880598; (TS21, RNA in situ) PMID:12351192; 6 more
- F2rl3: (TS23, RNA in situ) PMID:16602821
- Hibadh: (TS23, RNA in situ) PMID:16602821
- Dlx6os1: (TS22, RNA in situ) PMID:20436479; (TS24, RNA in situ) PMID:20436479; 1 more
- Lmo3: (TS20, RNA in situ) PMID:20436479; (TS24, RNA in situ) PMID:20436479; 1 more
- Plxnc1: (TS23, RNA in situ) PMID:16602821
- Grin2a: (TS23, RNA in situ) PMID:16602821
- Dusp14: (TS23, RNA in situ) PMID:16602821
- Casp3: (TS26, immunohistochemistry) PMID:34943873; (TS23, RNA in situ) PMID:16602821; 1 more
- Naa15: (TS27, RNA in situ) PMID:11297529
- Lamp2: (TS23, RNA in situ) PMID:16602821
- Adrb2: (TS23, RNA in situ) PMID:16602821
- Slc7a14: (TS23, RNA in situ) PMID:16602821
- Dlg3: (TS23, RNA in situ) PMID:16602821
- Wars1: (TS23, RNA in situ) PMID:16602821
- Cdkn1c: (TS23, RNA in situ) PMID:16602821
- Pkd2: (TS23, RNA in situ) PMID:16602821
- Adrb3: (TS23, RNA in situ) PMID:16602821
- Gsx2: (TS22, RNA in situ) PMID:7619729; (TS22, RNA in situ) PMID:20436479; 6 more
- Akt1: (TS23, RNA in situ) PMID:16602821
- Htr4: (TS23, RNA in situ) PMID:16602821
- H4c8: (TS22, RNA in situ) PMID:21966449
- Gbx1: (TS20, RNA in situ) PMID:19386638
- Ctnnd2: (TS23, RNA in situ) PMID:10753311; (TS20, immunohistochemistry) PMID:16973151
- Rsrp1: (TS23, RNA in situ) PMID:16602821
- Tmpo: (TS22, RNA in situ) PMID:21194568
- Gdf10: (TS20, RNA in situ) PMID:20436479; (TS22, RNA in situ) PMID:20436479; 1 more
- Plekhb1: (TS23, RNA in situ) PMID:16602821
- Epha4: (TS23, RNA in situ) PMID:16602821
- Tgfb2: (TS23, RNA in situ) PMID:16602821
- Cxcl13: (TS23, RNA in situ) PMID:16602821
- Foxp4: (TS23, RNA in situ) PMID:16602821
- Lrrc4: (TS23, RNA in situ) PMID:16602821
- Zfp7: (TS22, RNA in situ) PMID:42000103
- Bcor: (TS22, RNA in situ) PMID:20436479; (TS24, RNA in situ) PMID:20436479; 1 more
- Ncor1: (TS23, RNA in situ) PMID:16602821
- Nkx3-2 (NK3 homeobox 2): (TS23, RNA in situ) PMID:16602821
- Cdkn2b: (TS23, RNA in situ) PMID:16602821
- Slc16a3: (TS23, RNA in situ) PMID:16602821
- Inpp5f: (TS24, RNA in situ) PMID:15964807
- Bmyc: (TS23, RNA in situ) PMID:16602821
- Trim21: (TS23, RNA in situ) PMID:16602821
- Dlg1: (TS22, knock-in reporter) PMID:11238884; (TS23, RNA in situ) PMID:16602821
- Cit: (TS23, RNA in situ) PMID:16602821
- Ttc28: (TS23, RNA in situ) PMID:16602821
- mt-Nd5: (TS23, RNA in situ) PMID:16602821
- Enpp5: (TS23, RNA in situ) PMID:16602821
- Dppa1: (TS23, RNA in situ) PMID:16602821
- Sostdc1: (TS23, RNA in situ) PMID:16602821
- Egr3: (TS23, RNA in situ) PMID:19386638
- Lrig3 (leucine-rich repeats and immunoglobulin-like domains 3): (TS23, RNA in situ) PMID:16602821
- Grin2b: (TS23, RNA in situ) PMID:16602821
- Gabra6: (TS23, RNA in situ) PMID:16602821
- Htr1a: (TS20, RNA in situ) PMID:18499474
- Klf10: (TS23, RNA in situ) PMID:16602821
- Ipo8: (TS23, RNA in situ) PMID:16602821
- Dhrs3: (TS23, RNA in situ) PMID:16602821
- Tmem109: (TS23, RNA in situ) PMID:16602821
- Zfp207: (TS23, RNA in situ) PMID:16602821
- Donson: (TS23, RNA in situ) PMID:28630177
- Dlg2: (TS23, RNA in situ) PMID:16602821
- Dpf2 (double PHD fingers 2): (TS23, RNA in situ) PMID:16602821
- Hgh1: (TS23, RNA in situ) PMID:16602821
- Rufy3: (TS22, RNA in situ) PMID:20436479; (TS23, RNA in situ) PMID:16602821; 2 more
- Adra1b: (TS23, RNA in situ) PMID:16602821
- Akap12: (TS23, RNA in situ) PMID:16602821
- Wiz: (TS23, RNA in situ) PMID:16602821
- Ntm: (TS23, RNA in situ) PMID:16602821
- Drd3: (TS23, RNA in situ) PMID:16602821
- Ccnd1: (TS20, immunohistochemistry) PMID:16627858; (TS24, RNA in situ) PMID:20436479; 3 more
- Rims4: (TS23, RNA in situ) PMID:16602821
- Plk3: (TS23, RNA in situ) PMID:16602821
- Nckap5l: (TS23, RNA in situ) PMID:16602821
- Adora2b: (TS23, RNA in situ) PMID:16602821
- Elmo3: (TS23, RNA in situ) PMID:16602821
- Gnaq: (TS23, RNA in situ) PMID:16602821
- Pcp2: (TS23, RNA in situ) PMID:16602821
- Nedd4l: (TS23, RNA in situ) PMID:16602821
- Npas1: (TS23, RNA in situ) PMID:19386638
- Pafah1b1: (TS23, RNA in situ) PMID:16602821
- Bicc1: (TS23, RNA in situ) PMID:16602821
- Agbl1: (TS23, RNA in situ) PMID:16602821
- Mllt11: (TS21, RNA in situ) PMID:24839873
- Nwd1 (NACHT and WD repeat domain containing 1): (TS21, immunohistochemistry) PMID:30004576
